Organism: Sus scrofa
Source: Gene Ontology annotations
Aspect: biological process
Evidence codes: IBA biological aspect of ancestor; IEA electronic annotation; ISS sequence or structural similarity

Genes annotated directly (5):
- GART (phosphoribosylglycinamide formyltransferase, phosphoribosylglycinamide synthetase, phosphoribosylaminoimidazole synthetase): involved in, IBA
- PRPS1 (phosphoribosyl pyrophosphate synthetase 1): involved in, IBA; IEA
- PPAT (phosphoribosyl pyrophosphate amidotransferase): involved in, IBA
- PRPS2 (phosphoribosyl pyrophosphate synthetase 2): involved in, IBA; IEA
- HPRT1 (hypoxanthine phosphoribosyltransferase 1): involved in, ISS

Genes annotated directly: involved in, IEA (8):
- ADSS1 (adenylosuccinate synthase 1)
- ADSS2 (adenylosuccinate synthase 2)
- ATIC (5-aminoimidazole-4-carboxamide ribonucleotide formyltransferase/IMP cyclohydrolase)
- GMPS (guanine monophosphate synthase)
- IMPDH1 (inosine monophosphate dehydrogenase 1)
- IMPDH2 (inosine monophosphate dehydrogenase 2)
- PAICS (phosphoribosylaminoimidazole carboxylase and phosphoribosylaminoimidazolesuccinocarboxamide synthase)
- SLC4A7 (solute carrier family 4 member 7)

Further genes annotated to more specific terms (106):
- ADSL (adenylosuccinate lyase)
- ADCY9 (adenylate cyclase 9)
- NPPC (natriuretic peptide C)
- NME5 (NME/NM23 family member 5)
- DGUOK (deoxyguanosine kinase)
- NME3 (NME/NM23 nucleoside diphosphate kinase 3)
- ADCY1 (adenylate cyclase 1)
- KMO (kynurenine 3-monooxygenase)
- KYNU (kynureninase)
- AMPD3 (adenosine monophosphate deaminase 3)
- A0A287A2B0
- ADCY8 (adenylate cyclase 8)
- ATP5F1C (ATP synthase F1 subunit gamma)
- NPR2 (natriuretic peptide receptor 2)
- SLC25A13 (solute carrier family 25 member 13)
- ADCY3 (adenylate cyclase 3)
- ATP5ME (ATP synthase membrane subunit e)
- NADK (NAD kinase)
- NME4 (NME/NM23 nucleoside diphosphate kinase 4)
- A0A287BMJ3
- A0A8W4FHQ9
- ASPDH (aspartate dehydrogenase domain containing)
- A0A8W4F7J4
- AK1 (adenylate kinase 1)
- APRT (adenine phosphoribosyltransferase)
- ADCY5 (adenylate cyclase 5)
- A0A8D0RAI5
- EEF1D (eukaryotic translation elongation factor 1 delta)
- NME9 (NME/NM23 family member 9)
- NMNAT2 (nicotinamide nucleotide adenylyltransferase 2)
- LOC100625149 (guanylate cyclase soluble subunit beta-2)
- ALDOA (aldolase, fructose-bisphosphate A)
- GUCY1A2 (guanylate cyclase 1 soluble subunit alpha 2)
- A0A287BQC1
- IDO1 (indoleamine 2,3-dioxygenase 1)
- NME1 (NME/NM23 nucleoside diphosphate kinase 1)
- A0A287BN31
- ADCY4 (adenylate cyclase 4)
- PAPSS2 (3'-phosphoadenosine 5'-phosphosulfate synthase 2)
- ADK (adenosine kinase)
- GUK1 (guanylate kinase 1)
- AMPD1 (adenosine monophosphate deaminase 1)
- NPR1 (natriuretic peptide receptor 1)
- STOML2 (stomatin like 2)
- NMNAT1 (nicotinamide nucleotide adenylyltransferase 1)
- F1SMF9
- AK3 (adenylate kinase 3)
- A0A8W4FHF6
- GUCY1B1 (guanylate cyclase 1 soluble subunit beta 1)
- ATP5PB (ATP synthase peripheral stalk-membrane subunit b)
- ATP5MC2 (ATP synthase membrane subunit c locus 2)
- ADCY6 (adenylate cyclase 6)
- NUDT2 (nudix hydrolase 2)
- NPPA (natriuretic peptide A)
- NME2 (NME/NM23 nucleoside diphosphate kinase 2)
- HAAO (3-hydroxyanthranilate 3,4-dioxygenase)
- NADSYN1 (NAD synthetase 1)
- NADK2 (NAD kinase 2, mitochondrial)
- A0A287ANB6
- AK2 (adenylate kinase 2)
- ATP5F1A (ATP synthase F1 subunit alpha)
- GUCY2C (guanylate cyclase 2C)
- GUCY2D (guanylate cyclase 2D, retinal)
- AFMID (arylformamidase)
- PAPSS1 (3'-phosphoadenosine 5'-phosphosulfate synthase 1)
- A0A8W4F7B9
- ATP5PO (ATP synthase peripheral stalk subunit OSCP)
- LOC100519871 (ATP synthase F(0) complex subunit C1, mitochondrial pseudogene)
- NME7 (NME/NM23 family member 7)
- AMPD2 (adenosine monophosphate deaminase 2)
- ATP5MC3 (ATP synthase membrane subunit c locus 3)
- MIMS2 (mitochondrial inner membrane scaffold 2)
- ATP6 (ATP synthase F0 subunit 6)
- SLC25A51 (solute carrier family 25 member 51)
- ATP5F1D (ATP synthase F1 subunit delta)
- ADCY10 (adenylate cyclase 10)
- NMNAT3 (nicotinamide nucleotide adenylyltransferase 3)
- K7GS22
- IDO2 (indoleamine 2,3-dioxygenase 2)
- ADCY7 (adenylate cyclase 7)
- A0A4X1VAU5
- A0A5G2QF48
- ATP5F1B (ATP synthase F1 subunit beta)
- SLC4A4 (solute carrier family 4 member 4)
- QPRT (quinolinate phosphoribosyltransferase)
- ATP5PF (ATP synthase peripheral stalk subunit F6)
- LDHC (lactate dehydrogenase C)
- ATP5PD (ATP synthase peripheral stalk subunit d)
- ATP8 (ATP synthase F0 subunit 8)
- ATP5MC1 (ATP synthase membrane subunit c locus 1)
- A0A8W4FKI6
- NPPB (natriuretic peptide B)
- TGFB1 (transforming growth factor beta 1)
- A0A8W4FN03
- A0A287BQK5
- TK2 (thymidine kinase 2)
- NMRK2 (nicotinamide riboside kinase 2)
- ATP5MG (ATP synthase membrane subunit g)
- ADCY2 (adenylate cyclase 2)
- NME6 (NME/NM23 nucleoside diphosphate kinase 6)
- NAPRT (nicotinate phosphoribosyltransferase)
- A0A8W4FIE7
- NAMPT (nicotinamide phosphoribosyltransferase)
- ADA (adenosine deaminase)
- COX11 (cytochrome c oxidase copper chaperone COX11)
- GUCY1A1 (guanylate cyclase 1 soluble subunit alpha 1)

GO term: purine nucleotide biosynthetic process
The chemical reactions and pathways resulting in the formation of a purine nucleotide, a compound consisting of nucleoside (a purine base linked to a deoxyribose or ribose sugar) esterified with a phosphate group at either the 3' or 5'-hydroxyl group of the sugar.
Identifier: GO:0006164
Synonyms: purine nucleotide anabolism; purine nucleotide biosynthesis; purine nucleotide formation; purine nucleotide synthesis
Parent terms: is a purine nucleotide metabolic process; is a nucleotide biosynthetic process; is a purine-containing compound biosynthetic process
Child terms with annotated genes: NADP+ biosynthetic process (3); purine ribonucleotide biosynthetic process (94); purine deoxyribonucleotide biosynthetic process (4); NAD+ biosynthetic process (17); purine nucleotide salvage (15)
